Disease: autosomal recessive nonsyndromic deafness 66
Species: Caenorhabditis elegans
Database: Alliance of Genome Resources disease annotations
Description: An autosomal recessive nonsyndromic deafness that has material basis in mutation in the DCDC2 gene on chromosome 6p22.
Identifier: DOID:0110517
Synonyms: autosomal recessive deafness 66; AUTOSOMAL RECESSIVE NONSYNDROMIC HEARING LOSS 66; DFNB66
Parent terms: is a autosomal recessive nonsyndromic deafness
Evidence codes: IEA electronic annotation

Associated genes (1):
- C06C3.3 (Doublecortin domain-containing protein): implicated via orthology, IEA based on DCDC2 (Hsa)
